# Cul3-RING ubiquitin ligase complex

Organism: Homo sapiens
Source: Gene Ontology annotations
Aspect: cellular component
Evidence codes: IBA biological aspect of ancestor; IDA direct assay; IEA electronic annotation; IMP mutant phenotype; IPI physical interaction; ISS sequence or structural similarity; NAS non-traceable author statement; TAS traceable author statement

A ubiquitin ligase complex in which a cullin from the Cul3 subfamily and a RING domain protein form the catalytic core; substrate specificity is conferred by a BTB-domain-containing protein.

Genes annotated directly (64):
- KLHL32 (kelch like family member 32): part of, NAS PMID:29249570; IBA
- GLMN (glomulin): part of, IPI with CUL3 PMID:22405651
- KLHL28 (kelch like family member 28): part of, NAS PMID:29249570; IBA
- PDCD6 (programmed cell death 6): part of, IDA PMID:27716508
- ENC1 (ectodermal-neural cortex 1): part of, IDA PMID:15983046; NAS PMID:29249570; IBA; IEA
- KLHL42 (kelch like family member 42): part of, IDA PMID:19261606; NAS PMID:29249570; IBA
- KBTBD4 (kelch repeat and BTB domain containing 4): part of, NAS PMID:37628845
- RHOBTB2 (Rho related BTB domain containing 2): part of, IDA PMID:27941885
- KLHL21 (kelch like family member 21): part of, IDA PMID:19995937; NAS PMID:29249570; IBA
- KLHL27 (kelch like family member 27): part of, NAS PMID:29249570; IBA
- KLHL41 (kelch like family member 41): part of, IDA PMID:15983046; NAS PMID:29249570; IBA; IEA
- KLHL15 (kelch like family member 15): colocalizes with, IDA PMID:27561354 | part of, NAS PMID:29249570; IEA
- KLHL24 (kelch like family member 24): part of, IMP PMID:27798626; NAS PMID:29249570; IBA
- CUL3 (cullin 3): part of, IDA PMID:14528312; IPI PMID:15601839; IDA PMID:15983046; IDA PMID:17543862; 28 more
- SPOP (speckle type BTB/POZ protein): part of, IDA PMID:14528312; IDA PMID:22085717; NAS PMID:22632832; IEA
- GAN (gigaxonin): part of, IDA PMID:15983046; NAS PMID:29249570; IBA
- KLHL22 (kelch like family member 22): part of, IDA PMID:19995937; IDA PMID:23455478; IPI PMID:37788672; IEA; 1 more
- KLHL38 (kelch like family member 38): part of, NAS PMID:29249570; IBA
- KLHL3 (kelch like family member 3): part of, TAS PMID:22406640; IDA PMID:23453970; IDA PMID:23576762; NAS PMID:29249570; 1 more
- KLHL18 (kelch like family member 18): part of, NAS PMID:29249570; IBA
- KLHL36 (kelch like family member 36): part of, NAS PMID:29249570; IBA
- TNFAIP1 (TNF alpha induced protein 1): part of, IDA PMID:19782033; IBA
- KLHL26 (kelch like family member 26): part of, NAS PMID:29249570; IBA
- LZTR1 (leucine zipper like post translational regulator 1): part of, IDA PMID:30442762; IDA PMID:30442766; IBA
- KBTBD2 (kelch repeat and BTB domain containing 2): part of, IPI PMID:38332366; IBA
- KBTBD7 (kelch repeat and BTB domain containing 7): part of, IDA PMID:25684205; IPI PMID:25684205; IBA; IEA
- KLHL9 (kelch like family member 9): part of, IDA PMID:17543862; NAS PMID:29249570; IBA; IEA
- KLHL20 (kelch like family member 20): part of, IDA PMID:20389280; IDA PMID:24768539; NAS PMID:29249570; IBA; 1 more
- KLHL30 (kelch like family member 30): part of, NAS PMID:29249570; IBA
- KLHL40 (kelch like family member 40): part of, NAS PMID:29249570; ISS; IBA; IEA
- KLHL2 (kelch like family member 2): part of, NAS PMID:29249570; ISS; IBA; IEA
- KLHL35 (kelch like family member 35): part of, NAS PMID:29249570; IBA
- KCTD17 (potassium channel tetramerization domain containing 17): part of, IDA PMID:25270598; IBA
- KLHL25 (kelch like family member 25): part of, IDA PMID:22578813; IDA PMID:27664236; NAS PMID:29249570; IBA; 1 more
- KLHL29 (kelch like family member 29): part of, NAS PMID:29249570; IBA
- KLHL12 (kelch like family member 12): part of, IDA PMID:22358839; NAS PMID:29249570; IBA
- KLHL1 (kelch like family member 1): part of, NAS PMID:29249570; IBA
- KLHL31 (kelch like family member 31): part of, NAS PMID:29249570
- SPOPL (speckle type BTB/POZ protein like): part of, IDA PMID:22632832; NAS PMID:22632832; IEA
- KLHL11 (kelch like family member 11): part of, NAS PMID:29249570; IBA
- KBTBD6 (kelch repeat and BTB domain containing 6): part of, IDA PMID:25684205; IPI PMID:25684205; IBA; IEA
- ARIH1 (ariadne RBR E3 ubiquitin protein ligase 1): colocalizes with, IDA PMID:24076655; IDA PMID:27565346
- KLHL13 (kelch like family member 13): part of, IDA PMID:14528312; IDA PMID:17543862; NAS PMID:29249570; IBA; 1 more
- KLHL10 (kelch like family member 10): part of, NAS PMID:29249570; IBA
- PEF1 (penta-EF-hand domain containing 1): part of, IDA PMID:27716508
- KLHL23 (kelch like family member 23): part of, NAS PMID:29249570; IBA
- KCTD10 (potassium channel tetramerization domain containing 10): part of, ISS; IBA
- KBTBD8 (kelch repeat and BTB domain containing 8): part of, IDA PMID:26399832; IPI PMID:26399832; IBA; IEA
- KBTBD3 (kelch repeat and BTB domain containing 3): part of, NAS PMID:31898230; IBA
- DEPDC5 (DEP domain containing 5, GATOR1 subcomplex subunit): colocalizes with, IDA PMID:29769719
- KLHL7 (kelch like family member 7): part of, IDA PMID:21828050; NAS PMID:29249570; IEA; IBA
- KLHL5 (kelch like family member 5): part of, NAS PMID:29249570; IBA
- ARMC5 (armadillo repeat containing 5): part of, IDA PMID:35687106; IDA PMID:35862218; IDA PMID:38225631; IDA PMID:39504960; 1 more
- RBX1 (ring-box 1): part of, IDA PMID:14528312; IPI PMID:15601839; IDA PMID:15983046; IDA PMID:17543862; 16 more
- KEAP1 (kelch like ECH associated protein 1): part of, IDA PMID:15601839; IPI PMID:15601839; IDA PMID:15983046; IBA; 1 more
- KLHL8 (kelch like family member 8): part of, IDA PMID:19158078; NAS PMID:29249570; IBA
- KLHL14 (kelch like family member 14): part of, NAS PMID:29249570
- KLHL17 (kelch like family member 17): part of, NAS PMID:29249570; IBA
- KBTBD13 (kelch repeat and BTB domain containing 13): part of, IPI PMID:22542517
- KLHL4 (kelch like family member 4): part of, NAS PMID:29249570; IBA
- KLHL6 (kelch like family member 6): part of, NAS PMID:29249570; IBA
- KCTD13 (potassium channel tetramerization domain containing 13): part of, IDA PMID:19782033; IBA
- ZSWIM8 (zinc finger SWIM-type containing 8): part of, IDA PMID:33184234
- KLHL34 (kelch like family member 34): part of, NAS PMID:29249570

Genes annotated directly: part of, IBA (6):
ELOB, KBTBD12, KCTD2, CCIN, IVNS1ABP, KCTD5

Identifier: GO:0031463
Synonyms: BC3B complex; BCR3 complex; CDL3 complex; CRL3 complex; cullin-RING ligase 3
Parent terms: is a cullin-RING ubiquitin ligase complex
